TORC2 complex
Danio rerio, Gene Ontology annotations

A protein complex that contains at least TOR (target of rapamycin) and Rictor (rapamycin-insensitive companion of TOR), or orthologs of, in complex with other signaling components. Mediates the phosphorylation and activation of PKB (also called AKT). In Saccharomyces, the complex contains Avo1p, Avo2p, Tsc11p, Lst8p, Bit61p, Slm1p, Slm2p, and Tor2p.

Identifier: GO:0031932
Synonyms: rapamycin and nutrient-insensitive TOR complex; TOR complex 2; TORC 2 complex; TORC2
Parent terms: is a TOR complex
Aspect: cellular component
Evidence codes: IBA biological aspect of ancestor; IEA electronic annotation; ISS sequence or structural similarity

Genes annotated directly (7):
- mapkap1 (MAPK associated protein 1): part of, IEA; IBA
- mlst8 (MTOR associated protein, LST8 homolog (S. cerevisiae)): part of, IEA; ISS; IBA
- prr5a (proline rich 5a (renal)): part of, IBA
- prr5b (proline rich 5b (renal)): part of, IBA
- prr5l (proline rich 5 like): part of, IBA
- rictora (RPTOR independent companion of MTOR, complex 2 a): part of, IEA; IBA
- rictorb (RPTOR independent companion of MTOR, complex 2b): part of, IEA; IBA
